Organism: Homo sapiens
Source: miEAA, NPInter mature

microRNAs (12):
hsa-miR-126-3p hsa-miR-155-3p hsa-miR-202-3p hsa-miR-2054 hsa-miR-32-3p hsa-miR-335-3p hsa-miR-380-3p hsa-miR-384 hsa-miR-4282 hsa-miR-4323 hsa-miR-580-3p hsa-miR-944

microRNA set: KRAS
